Organism: Homo sapiens
Source: Alliance of Genome Resources disease annotations
Evidence codes: IAGP association of genotype and phenotype

Associated genes (1):
- GGN (gametogenetin): implicated, IAGP

Disease: spermatogenic failure 69
A spermatogenic failure characterized by partial globozoospermia that has material basis in homozygous mutation in the GGN on chromosome 19q13.2.
Identifier: DOID:0070568
Synonyms: GGN-RELATED CONDITION; SPGF69
Parent terms: is a autosomal recessive disease; is a spermatogenic failure
